microRNA set: keratan sulfotransferase activity (GO:0045130)
Species: Homo sapiens
Database: miEAA, GO Annotations indirect mature

microRNAs (110):
- hsa-let-7c-5p
- hsa-miR-1227-3p
- hsa-miR-124-3p
- hsa-miR-1245a
- hsa-miR-1273h-5p
- hsa-miR-1275
- hsa-miR-149-3p
- hsa-miR-1827
- hsa-miR-1910-3p
- hsa-miR-2467-3p
- hsa-miR-25-3p
- hsa-miR-30b-3p
- hsa-miR-3192-5p
- hsa-miR-32-5p
- hsa-miR-335-5p
- hsa-miR-3612
- hsa-miR-3614-3p
- hsa-miR-363-3p
- hsa-miR-367-3p
- hsa-miR-3689a-3p
- hsa-miR-3689b-3p
- hsa-miR-3689c
- hsa-miR-371a-5p
- hsa-miR-371b-5p
- hsa-miR-372-5p
- hsa-miR-373-5p
- hsa-miR-377-5p
- hsa-miR-378a-5p
- hsa-miR-3973
- hsa-miR-4252
- hsa-miR-4257
- hsa-miR-4297
- hsa-miR-4325
- hsa-miR-4426
- hsa-miR-4432
- hsa-miR-4433a-3p
- hsa-miR-4438
- hsa-miR-4486
- hsa-miR-450b-3p
- hsa-miR-451b
- hsa-miR-4522
- hsa-miR-4525
- hsa-miR-4537
- hsa-miR-455-3p
- hsa-miR-4647
- hsa-miR-4649-5p
- hsa-miR-4662b
- hsa-miR-4665-5p
- hsa-miR-4676-5p
- hsa-miR-4696
- hsa-miR-4698
- hsa-miR-4723-5p
- hsa-miR-4728-5p
- hsa-miR-4731-5p
- hsa-miR-4768-3p
- hsa-miR-4793-3p
- hsa-miR-490-3p
- hsa-miR-5010-5p
- hsa-miR-505-5p
- hsa-miR-506-5p
- hsa-miR-508-5p
- hsa-miR-5089-5p
- hsa-miR-5186
- hsa-miR-548l
- hsa-miR-550b-2-5p
- hsa-miR-5581-5p
- hsa-miR-5589-5p
- hsa-miR-5698
- hsa-miR-575
- hsa-miR-6086
- hsa-miR-616-5p
- hsa-miR-619-5p
- hsa-miR-625-5p
- hsa-miR-637
- hsa-miR-640
- hsa-miR-6499-3p
- hsa-miR-650
- hsa-miR-6504-3p
- hsa-miR-6511a-5p
- hsa-miR-6512-3p
- hsa-miR-6513-3p
- hsa-miR-6513-5p
- hsa-miR-6516-5p
- hsa-miR-652-3p
- hsa-miR-661
- hsa-miR-6720-5p
- hsa-miR-6728-5p
- hsa-miR-6729-5p
- hsa-miR-6747-3p
- hsa-miR-6779-5p
- hsa-miR-6780a-5p
- hsa-miR-6785-5p
- hsa-miR-6789-3p
- hsa-miR-6790-3p
- hsa-miR-6799-5p
- hsa-miR-6821-3p
- hsa-miR-6849-3p
- hsa-miR-6852-5p
- hsa-miR-6870-5p
- hsa-miR-6883-5p
- hsa-miR-7106-5p
- hsa-miR-7111-5p
- hsa-miR-7151-3p
- hsa-miR-766-3p
- hsa-miR-769-3p
- hsa-miR-7703
- hsa-miR-7851-3p
- hsa-miR-8079
- hsa-miR-92a-3p
- hsa-miR-92b-3p
